uterine cervix inflammation
Mus musculus, Mouse Genome Informatics, Mammalian Phenotype annotations of single-gene genotypes

local accumulation of fluid, plasma proteins, and leukocytes in the cervix

Identifier: MP:0009228
Synonyms: canalis cervicis uteri inflammation; caudal segment of uterus inflammation; cervical canal inflammation; cervical canal of uterus inflammation; cervix uteri inflammation; neck of uterus inflammation
Parent terms: is a reproductive system inflammation; is a abnormal uterus physiology

Genes whose perturbation gives this phenotype (1):
- Trp63 (transformation related protein 63): Trp63<tm2Brd>/Trp63<+> PMID:16107615
